EPAS1 (endothelial PAS domain protein 1)
Homo sapiens, ChEA3, Enrichr query co-occurrence library

Content: the 300 genes that most often appear with the factor in gene lists submitted for enrichment analysis

Co-occurring genes (298):
BHLHE40, EGR1, DLEC1, PXDN, TIMP3, NCOA3, PLPP3, CDKN1A, FOS, IGFBP3, THBS1, DUSP12, KLF4, SGK1, TXNIP, CAV1, NDRG1, CCN2, TGM2, FN1, JUN, DDIT4, SPARC, ID3, DDR2,
TNS1, COL4A1, TGFBI, VEGFA, PRNP, TINAGL1, ID1, IGFBP7, EMP1, CLU, SERPINE2, IER3, DUSP6, PXMP2, GSN, HOOK2, MGLL, SELENOP, CXCL12, TGFBR2, IGFBP5, NRP1, LRIG1, ITM2C, ADM,
AHNAK, AURKB, SDC4, CCN1, CCND1, COL4A2, SERPINE1, MYC, ETS1, ABCA1, CNTN1, ANXA1, IGFBP4, COL1A1, VIM, ID2, PHLDA1, CD9, CD44, APOE, CRIM1, ATP1B1, MLF2, CYP1B1, TM4SF1,
DPYSL2, ERRFI1, EFEMP1, KLF9, GPX3, RHOB, CEBPB, GJA1, TGFBR3, LGALS3, ZFP36L1, NFKBIA, SLC38A1, ADAMTS1, ATF3, C3, HTRA1, PRSS23, LGALS1, MYLK, ANXA2, DHRS3, AKAP12, HSPB1, CXXC1,
ACTA2, ZFP36, KLF6, CEBPD, FSTL1, TNS3, MT2A, GLUL, DAB2, GDF15, GADD45B, CTDSP2, EFNB2, JAG1, FLT1, SLC2A1, THBD, ENPP2, PTP4A3, COL3A1, IFITM3, ARID5B, CCND2, SOCS3, CITED2,
SERPINB8, ETS2, SPARCL1, BCL6, RGS2, S1PR1, PPARG, PCDHB16, ICAM1, S100A6, FOSL2, TAGLN, LAMC1, MAFB, COL1A2, KLF2, TFPI, FTH1, COL5A1, PLK2, CAVIN1, HMOX1, EGFR, BTG2, SULF2,
FGFR1, TPM1, PLPPR3, PDGFRA, NT5E, CD36, CFH, ITGA6, IL6ST, LPL, GADD45A, JUNB, HIF1A, TNC, MYOF, PDK4, PRKCSH, FLNB, CTSB, SEMA3C, TIMP2, RGCC, CALD1, PMEPA1, GATD3,
RND3, FBN1, NFIB, CRISPLD2, PDGFRB, DCN, CAVIN2, CSRP1, GAS6, AQP1, PAPSS2, STAT1, ENG, MCAM, ENC1, ANXA3, SLC7A5, IL1R1, CA2, IRS2, MMP2, NID1, HBEGF, MYL9, S100A10,
EDN1, B2M, FOXO1, SMAD3, LOX, NR4A1, AHR, HHAT, SMIM29, CXCR4, PFKFB3, CXCL10, GPNMB, NEDD9, APP, MAF, PTGS2, C1D, MRTFA, MGP, DUSP5, DUSP4, KDR, FABP5P1, SLC40A1,
NFIA, ZFP36L2, PLAT, CCL2, HEG1, LOXL2, TSC22D1, KCTD12, ANGPTL4, AXL, TIMP1, NUPR1, GNG11, COL5A2, ALCAM, FHL2, EPHX1, FBXO32, NIBAN1, ALDH1A1, LIMCH1, NR2F2, PTPRB, LIFR, CAV2,
HSPG2, CPE, VCAN, TRIB1, NR4A2, SERPING1, PODXL, ACTN1, MYH9, GBP2, PIK3R1, TGFB2, F2R, PALLD, TCF7L2, EDNRB, SLC2A3, LGALS3BP, KIT, SLC7A11, CAMK2N1, SOCS2, CSTB, ELL2, NELL2,
CKB, S100A4, RUNX1, MYO1B, CD55, CLIC4, BGN, AMOTL2, MFGE8, ACKR3, PLOD2, MTCH1, ADGRG1, NAV2, STOM, COL12A1, LPP, ARHGAP29, ITGA5, TNFAIP3, IRF1, SPRY1, VWF
